Relations of Saccharomyces cerevisiae COX17 in curated interaction databases, through Pathway Commons

COX17 interacts with CCR4 (BioGRID) [PMID 29158339]; MIC10 (BioGRID) [PMID 25918166]; MIC12 (BioGRID) [PMID 25918166]; NAB2 (BioGRID) [PMID 19840948]; SCO1 (BioGRID) [PMID 18390903, 25918166]; SOD1 (IntAct) [PMID 18787558].